bile acid metabolic process (GO:0008206)
Mus musculus, miEAA, GO Annotations indirect mature

microRNAs (24):
- mmu-miR-345-3p
- mmu-miR-17-5p
- mmu-miR-24-3p
- mmu-miR-411-5p
- mmu-miR-1905
- mmu-miR-15a-5p
- mmu-miR-466d-3p
- mmu-miR-669f-3p
- mmu-let-7b-5p
- mmu-miR-186-5p
- mmu-miR-3090-3p
- mmu-miR-1933-3p
- mmu-miR-124-3p
- mmu-miR-466n-3p
- mmu-miR-134-5p
- mmu-miR-3969
- mmu-miR-466a-3p
- mmu-miR-669m-3p
- mmu-miR-466e-3p
- mmu-miR-759
- mmu-miR-361-5p
- mmu-miR-297b-3p
- mmu-miR-323-3p
- mmu-miR-467g
